Organism: Homo sapiens
Source: Enrichr library PFOCR Pathways 2023
Set type: genes read from a pathway figure of a published paper
Resource: https://pfocr.wikipathways.org/

Genes (45):
MOS, APC, CTNNA2, FLT3, LATS1, ERBB4, YAP1, PALS1, BRAF, FGFR4, PDGFRB, WWC1, AKT3, PDGFRA, TSC2, RAF1, KRAS, NTRK1, NF2, YWHAQ-PS3, YWHAQ, MET, LATS2, CTNND1, CRB1,
EGFR, AKT1, NTRK2, NTRK3, CUL3, FGFR2, HRAS, NF1, MTOR, CTNNA3, AXIN2, WWC2, KEAP1, PIK3CA, CTNNB1, WWC3, PTEN, NRAS, NFE2L2, AMOT

Set: PMC4621504 F3
Study: PMC4621504
